Organism: Homo sapiens
Source: Harmonizome dataset HMDB Metabolites of Enzymes
Set type: metabolite
Association: protein-metabolite associations by manual literature curation
Measurement: association by literature curation

Genes (34):
- CPT1B (carnitine palmitoyltransferase 1B)
- APOE (apolipoprotein E)
- APOA4 (apolipoprotein A4)
- CETP (cholesteryl ester transfer protein)
- APOB (apolipoprotein B)
- MTTP (microsomal triglyceride transfer protein)
- CES1 (carboxylesterase 1)
- LIPC (lipase C, hepatic type)
- PNLIPRP1 (pancreatic lipase related protein 1)
- MOGAT3 (monoacylglycerol O-acyltransferase 3)
- APOC3 (apolipoprotein C3)
- MGLL (monoglyceride lipase)
- APOA1 (apolipoprotein A1)
- MOGAT1 (monoacylglycerol O-acyltransferase 1)
- APOA5 (apolipoprotein A5)
- MOGAT2 (monoacylglycerol O-acyltransferase 2)
- CEL (carboxyl ester lipase)
- PNLIP (pancreatic lipase)
- PNPLA3 (patatin like domain 3, 1-acylglycerol-3-phosphate O-acyltransferase)
- DGAT1 (diacylglycerol O-acyltransferase 1)
- PNLIPRP2 (pancreatic lipase related protein 2 (gene/pseudogene))
- CD36 (CD36 molecule (CD36 blood group))
- LIPA (lipase A, lysosomal acid type)
- DGAT2 (diacylglycerol O-acyltransferase 2)
- LPL (lipoprotein lipase)
- PNPLA4 (patatin like domain 4, phospholipase and triacylglycerol lipase)
- CPT2 (carnitine palmitoyltransferase 2)
- LIPG (lipase G, endothelial type)
- PLB1 (phospholipase B1)
- LIPF (lipase F, gastric type)
- CPT1A (carnitine palmitoyltransferase 1A)
- SLC27A1 (solute carrier family 27 member 1)
- P4HB (prolyl 4-hydroxylase subunit beta)
- LIPE (lipase E, hormone sensitive type)

Gene set: TG(18:1(11Z)/24:1(15Z)/20:2n6)
Link: http://www.hmdb.ca/metabolites/HMDB49374
